GO term: lipid metabolic process
Species: Danio rerio
Database: Gene Ontology annotations
Description: The chemical reactions and pathways involving lipids, compounds soluble in an organic solvent but not, or sparingly, in an aqueous solvent. Includes fatty acids; neutral fats, other fatty-acid esters, and soaps; long-chain (fatty) alcohols and waxes; sphingoids and other long-chain bases; glycolipids, phospholipids and sphingolipids; and carotenes, polyprenols, sterols, terpenes and other isoprenoids.
Identifier: GO:0006629
Synonyms: lipid metabolism
Parent terms: is a primary metabolic process
Child terms with annotated genes: fatty acid metabolic process (104); neutral lipid metabolic process (32); phospholipid metabolic process (190); sphingolipid metabolic process (64); isoprenoid metabolic process (31); steroid metabolic process (61); lipid biosynthetic process (224); lipid catabolic process (111); lipid modification (78); ether lipid metabolic process (3); glycerolipid metabolic process (165); sulfolipid metabolic process (1); fatty acid derivative metabolic process (11); liposaccharide metabolic process (38)
Aspect: biological process
Further genes annotated only to more specific terms: 411
Evidence codes: IBA biological aspect of ancestor; IEA electronic annotation; IGI genetic interaction; IMP mutant phenotype; ISS sequence or structural similarity

Genes annotated directly (15):
- gba1 (glucosylceramidase beta 1): acts upstream of or within, IGI with ZFIN:ZDB-GENO-240717-4 PMID:36951087; IMP PMID:36951087
- oma1 (OMA1 zinc metallopeptidase): involved in, ISS
- angptl3 (angiopoietin like 3): acts upstream of or within, IMP PMID:24685482
- mbtps1 (membrane-bound transcription factor peptidase, site 1): acts upstream of or within, IMP PMID:14612568; IMP PMID:19127516
- bmp8a (bone morphogenetic protein 8a): acts upstream of or within, IMP PMID:37553521
- pm20d1.2 (peptidase M20 domain containing 1, tandem duplicate 2): involved in, ISS; IBA
- apoc2 (apolipoprotein C2): acts upstream of or within, IMP PMID:32768193 | involved in, IEA
- csf1ra (colony stimulating factor 1 receptor, a): acts upstream of or within, IMP PMID:33725575
- npc1 (Niemann-Pick disease, type C1): acts upstream of or within, IMP PMID:34061502
- scap (SREBF chaperone): acts upstream of or within, IMP PMID:14612568; IMP PMID:19127516
- cyp21a2 (cytochrome P450 family 21 subfamily A member 2): acts upstream of or within, IMP PMID:40789160
- pm20d1.1 (peptidase M20 domain containing 1, tandem duplicate 1): involved in, ISS; IBA
- smpd1 (sphingomyelin phosphodiesterase 1): acts upstream of or within, IGI with ZFIN:ZDB-GENO-240717-4 PMID:36951087; IMP PMID:36951087
- zgc:112052 (zgc:112052): involved in, ISS
- agmo (alkylglycerol monooxygenase): involved in, ISS

Genes annotated directly: involved in, IEA; IBA (5):
- lcat (lecithin-cholesterol acyltransferase)
- fads2 (fatty acid desaturase 2)
- sftpbb (surfactant protein Bb)
- fads6 (fatty acid desaturase 6)
- psap (prosaposin)

Genes annotated directly: involved in, IEA (75):
si:dkey-152b24.6, gpcpd1, gdpd5a, pnpla7b, si:ch211-260p9.3, cyp11c1, gdpd4b, plcd3a, gdpd2, gdpd3b, daglb, si:dkey-266f7.9, ocrl, plcxd1.2, plcl2, pla1a, degs2, plcxd1.1, si:dkey-152b24.7, plcd4b, plin1, gdpd4a, plcd1b, plcb1l, nkl.1,
gpam, pla2g1b, plch2b, inpp5b, plcb1, gdpd5b, tecrb, plch1, hsd17b1, tecrl2a, gdpd1, plcl1, plcxd3, aacs, fa2h, rdh8b, pnpla2, plcb4b, plce1, plcb2, plcb3, cyp27c1, plch2a, zgc:112023, gpat2,
lipia, lipib, dagla, srd5a3, plcd4a, gnpat, tecra, plb1, zmp:0000001048, lipcb, lplb, plcxd2, lpl2a, gnpat2, plcd3b, pla2g6, pnpla8, nr1h3, srd5a2b, pnpla6, plcb4a, pla2g15, scd, pnpla1, scdb

Genes annotated directly: involved in, IBA (6):
fam135a, fam135b, abhd15b, abhd11, apoda.1, apoda.2
